# chlorhexidine

Organism: Homo sapiens
Source: DrugCentral

Targets (8):
- MMP2 (matrix metallopeptidase 2): pIC50 5.12; enzyme
- MMP9 (matrix metallopeptidase 9): pIC50 5.12; enzyme
- SLC22A1 (solute carrier family 22 member 1): pIC50 6.68; transporter
- SLC22A2 (solute carrier family 22 member 2): pIC50 6.4; transporter
- SLC22A3 (solute carrier family 22 member 3): pIC50 6.39; transporter
- SLC47A1 (solute carrier family 47 member 1): pIC50 6.15; transporter
- SLC47A2 (solute carrier family 47 member 2): pIC50 6.3; transporter
- SYNJ2 (synaptojanin 2): pIC50 5; enzyme
